Organism: Drosophila melanogaster
Source: Alliance of Genome Resources curated wild-type expression

Genes expressed here (14):
- Tep4 (Thioester-containing protein 4): (third instar larval stage, RNA in situ) PMID:22411814; (third instar larval stage, in situ reporter) PMID:26150488; 1 more
- shg (shotgun): (larval stage, immunohistochemistry) PMID:19460351
- Hand (hand): (larval stage, in situ reporter) PMID:25201876
- wg (wingless): (early third instar larval stage, immunohistochemistry) PMID:19460351; (late third instar larval stage, immunohistochemistry) PMID:19460351
- odd (odd skipped): (third instar larval stage, immunohistochemistry) PMID:21381183
- dome (domeless): (larval stage, in situ reporter) PMID:19460351; (third instar larval stage, in situ reporter) PMID:22110713
- Pvr (PDGF- and VEGF-receptor related): (third instar larval stage, immunohistochemistry) PMID:12446570
- srp (serpent): (embryonic stage 11, RNA in situ) PMID:9012522; (embryonic stage 5, RNA in situ) PMID:9012522
- fz2 (frizzled 2): (first instar larval stage, immunohistochemistry) PMID:19460351; (second instar larval stage, immunohistochemistry) PMID:19460351
- ush (u-shaped): (third instar larval stage, immunohistochemistry) PMID:19737914
- jumu (jumeau): (larval stage, immunohistochemistry) PMID:28350299
- eater (eater): (late third instar larval stage, in situ reporter) PMID:21809435
- heix (heixuedian): (embryonic stage 15, immunohistochemistry) PMID:25530181; (embryonic stage 12, immunohistochemistry) PMID:25530181; 5 more
- trol (terribly reduced optic lobes): (first instar larval stage, in situ reporter) PMID:23510717

Further genes annotated to more specific terms (87):
- aay (astray)
- Agpat3 (1-Acylglycerol-3-phosphate O-acyltransferase 3)
- Aldh (Aldehyde dehydrogenase)
- alpha-Est7 (alpha-Esterase-7)
- Ance-4 (Ance-4)
- ApepP (Aminopeptidase P)
- atos (atossa)
- Atox1 (Antioxidant 1 copper chaperone)
- bap (bagpipe)
- CD98hc (CD98 heavy chain)
- CG10467 (uncharacterized protein)
- CG10602 (uncharacterized protein)
- CG10621 (uncharacterized protein)
- CG11791 (uncharacterized protein)
- CG12177 (uncharacterized protein)
- CG15118 (uncharacterized protein)
- CG15739 (uncharacterized protein)
- CG17065 (uncharacterized protein)
- CG17109 (uncharacterized protein)
- CG1847 (uncharacterized protein)
- CG2003 (uncharacterized protein)
- CG2915 (uncharacterized protein)
- CG31431 (uncharacterized protein)
- CG3829 (uncharacterized protein)
- CG42460 (uncharacterized protein)
- CG46385 (uncharacterized protein)
- CG5828 (uncharacterized protein)
- CG6769 (uncharacterized protein)
- CG7943 (uncharacterized protein)
- CG8036 (uncharacterized protein)
- CG8112 (uncharacterized protein)
- CG8745 (uncharacterized protein)
- CG9119 (uncharacterized protein)
- CG9743 (uncharacterized protein)
- Cndp2 (Cytosolic non-specific dipeptidase 2)
- cpb (capping protein beta)
- crq (croquemort)
- cv-d (crossveinless d)
- Cyt-b5-r (Cytochrome b5-related)
- Dgat2 (Diacylglycerol O-acyltransferase 2)
- DIP-delta (Dpr-interacting protein delta)
- Fatp3 (Fatty acid transport protein 3)
- fbp (fructose-1,6-bisphosphatase)
- Fer1HCH (Ferritin 1 heavy chain homologue)
- Fer2LCH (Ferritin 2 light chain homologue)
- Fkbp59 (FK506-binding protein 59kD)
- fok (fledgling of Klp38B)
- gb (genderblind)
- Glut4EF (Glucose transporter 4 enhancer factor)
- Glys (Glycogen synthase)
- GstE12 (Glutathione S transferase E12)
- gt (giant)
- Hsf (Heat shock factor)
- Hsp26 (Heat shock protein 26)
- Ilp4 (Insulin-like peptide 4)
- IP3K2 (Inositol 1,4,5-triphosphate kinase 2)
- Kaz-m1 (Kazal-type protease inhibitor m1)
- l(3)mbn (lethal (3) malignant blood neoplasm)
- lz (lozenge)
- Men (Malic enzyme)
- MESR3 (Misexpression suppressor of ras 3)
- Mlf (Myelodysplasia/myeloid leukemia factor)
- nemy (no extended memory)
- Osbp (Oxysterol binding protein)
- Pde1c (Phosphodiesterase 1c)
- Pfrx (6-phosphofructo-2-kinase)
- phu (phurba tashi)
- PPO1 (Prophenoloxidase 1)
- PPO2 (Prophenoloxidase 2)
- PPO3 (Prophenoloxidase 3)
- Prx2 (Peroxiredoxin 2)
- Pxn (Peroxidasin)
- Rift (Riboflavin transporter)
- ry (rosy)
- scf (supercoiling factor)
- sel (seele)
- sgl (sugarless)
- shep (alan shepard)
- slp1 (sloppy paired 1)
- Tep2 (Thioester-containing protein 2)
- TM4SF (Transmembrane 4 superfamily)
- Tsp2A (Tetraspanin 2A)
- Tsp96F (Tetraspanin 96F)
- Ugt317A1 (UDP-glycosyltransferase family 317 member A1)
- Ugt37D1 (UDP-glycosyltransferase family 37 member D1)
- vsg (visgun)
- ZnT63C (Zinc transporter 63C)

Structure: prohemocyte
An immature hemocyte. It is highly basophilic, with a round to polygonal morphology and measures approximately 4 to 6 micrometers in diameter (Shrestha and Gateff, 1982). The nucleus is rich in nucleoli and is surrounded by a thin band of ribosome-rich cytoplasm (Shrestha and Gateff, 1982). In the larva, these cells can be found in the lymph gland primary lobe, or in circulation (Lanot et al., 2001).
Identifier: FBbt:00005062
Synonyms: blast cell; hematopoietic precursor cell; HSC; polygonal cell; Pr; prohaemocyte
Parent terms: is a somatic precursor cell; is a mesodermal derivative
Child terms with annotated genes: procrystal cell (87); proplasmatocyte (1)
